Disease: congenital myopathy 10B
Species: Drosophila melanogaster
Database: Alliance of Genome Resources disease annotations
Description: A congenital myopathy that is characterized by infantile- or childhood-onset myopathy, areflexia, dysphagia, and respiratory distress that usually requires nocturnal ventilation and that has material basis in homozygous or compound heterozygous mutation in the MEGF10 gene on chromosome 5q23. Biallelic mutation in the MEGF10 gene also causes a more severe congenital myopathy with overlapping features.
Identifier: DOID:0081345
Synonyms: CMYO10B; CMYP10B; congenital myopathy 10B, mild variant; myopathy, areflexia, respiratory distress, and dysphagia, early-onset, mild variant
Parent terms: is a autosomal recessive disease; is a congenital myopathy
Evidence codes: IEA electronic annotation

Associated genes (1):
- drpr (draper): implicated via orthology, IEA based on MEGF10 (Hsa)
